protein phosphatase binding
Rattus norvegicus, Gene Ontology annotations

Binding to a protein phosphatase.

Identifier: GO:0019903
Parent terms: is a phosphatase binding
Child terms with annotated genes: protein phosphatase 1 binding (30); protein phosphatase 2B binding (10); protein phosphatase 2A binding (41)
Aspect: molecular function
Evidence codes: IBA biological aspect of ancestor; IDA direct assay; IEA electronic annotation; IMP mutant phenotype; IPI physical interaction; ISO sequence orthology; ISS sequence or structural similarity

Genes annotated directly (35):
- Mtmr3 (myotubularin related protein 3): enables, IBA; IEA; ISO
- Hsp90aa1 (heat shock protein 90 alpha family class A member 1): enables, IPI with RGD:68614 PMID:19689428; IPI with Ppp5c PMID:8943293
- Sirpa (signal-regulatory protein alpha): enables, IPI with Ptpn6 (occurs in macrophage) PMID:16055727; IEA; ISO
- Ghr (growth hormone receptor): enables, IMP PMID:10976913; IPI with RGD:731746 PMID:10976913
- Pecam1 (platelet and endothelial cell adhesion molecule 1): enables, IPI with Ptpn11 PMID:9388260
- Dlg2 (discs large MAGUK scaffold protein 2): enables, IPI with Mtmr2 PMID:20410104; IEA
- Shoc2 (SHOC2 leucine-rich repeat scaffold protein): enables, ISS; IEA; ISO
- Dlg4 (discs large MAGUK scaffold protein 4): enables, IPI with Mtmr2 PMID:20410104; IEA
- Csk (C-terminal Src kinase): enables, IPI with Ptpn22 PMID:25505293; IPI with UniProtKB:P29352 PMID:8890164
- Dlg3 (discs large MAGUK scaffold protein 3): enables, IPI with Mtmr2 PMID:20410104; IEA
- Reg1a (regenerating family member 1 alpha): enables, IPI with Dusp1 PMID:18929742
- Myo16 (myosin XVI): enables, IBA
- Ppp6r2 (protein phosphatase 6, regulatory subunit 2): enables, IEA
- Git1 (GIT ArfGAP 1): enables, IPI with Ptprf PMID:12629171
- Pparg (peroxisome proliferator-activated receptor gamma): enables, IDA PMID:18600431
- Gab2 (GRB2-associated binding protein 2): enables, IPI with Ptpn11 PMID:12959980
- Ppp2ca (protein phosphatase 2 catalytic subunit alpha): enables, IPI with Ptpn1 PMID:17897622
- Ppp6r3 (protein phosphatase 6, regulatory subunit 3): enables, IEA
- Klre1 (killer cell lectin like receptor E1): enables, IPI with Ptpn6 PMID:12782717
- Ppp1cc (protein phosphatase 1 catalytic subunit gamma): enables, IDA PMID:18216290
- Magi3 (membrane associated guanylate kinase, WW and PDZ domain containing 3): enables, IPI with RGD:1314242 PMID:12615970
- Egfr (epidermal growth factor receptor): enables, IPI with Ptpn6 PMID:11157073; ISO
- Csf1r (colony stimulating factor 1 receptor): enables, IPI with Ptpn6 PMID:11157073; IEA; ISO
- Tprn (taperin): enables, ISS; IEA; ISO
- Itpr1 (inositol 1,4,5-trisphosphate receptor, type 1): enables, IDA PMID:15212990
- Insr (insulin receptor): enables, IMP PMID:12850498
- Drd1 (dopamine receptor D1): enables, IPI with Ptpn11 PMID:23328768
- Pard3 (par-3 family cell polarity regulator): enables, IPI with Pten PMID:18082612; IPI with Pten PMID:18550519
- Gck (glucokinase): enables, IPI with Dusp12 PMID:10913113
- Fmr1 (fragile X messenger ribonucleoprotein 1): enables, IDA PMID:23831253
- Ppp6r1 (protein phosphatase 6, regulatory subunit 1): enables, IEA
- Irs2 (insulin receptor substrate 2): enables, IPI with Ptpn11 PMID:12891559
- Ppp1r3c (protein phosphatase 1, regulatory subunit 3C): enables, ISS; ISO
- Kat2a (lysine acetyltransferase 2A): enables, IPI with Ptpn11 PMID:15496412
- Cfl1 (cofilin 1): enables, IPI with RGD:1351799 PMID:26324884

Genes annotated directly: enables, IEA; ISO (22):
- Ambra1 (autophagy and beclin 1 regulator 1)
- Anapc7 (anaphase promoting complex subunit 7)
- Ank1 (ankyrin 1)
- Cdh5 (cadherin 5)
- Eif2ak3 (eukaryotic translation initiation factor 2 alpha kinase 3)
- Fbxl2 (F-box and leucine-rich repeat protein 2)
- Gtf2f1 (general transcription factor IIF subunit 1)
- Hsp90b1 (heat shock protein 90 beta family member 1)
- Itga1 (integrin subunit alpha 1)
- Jak1 (Janus kinase 1)
- Kifap3 (kinesin-associated protein 3)
- Mtmr4 (myotubularin related protein 4)
- Ppme1 (protein phosphatase methylesterase 1)
- Ppp1r3f (protein phosphatase 1 regulatory subunit 3F)
- Ros1 (ROS proto-oncogene 1 , receptor tyrosine kinase)
- Stat3 (signal transducer and activator of transcription 3)
- Stx17 (syntaxin 17)
- Tbk1 (TANK-binding kinase 1)
- Traf2 (Tnf receptor-associated factor 2)
- Traf3 (Tnf receptor-associated factor 3)
- Vcp (valosin-containing protein)
- Vrk3 (VRK serine/threonine kinase 3)

Genes annotated directly: enables, ISO (54):
- Anapc4 (anaphase promoting complex subunit 4)
- Anapc5 (anaphase-promoting complex subunit 5)
- Ap3b1 (adaptor related protein complex 3 subunit beta 1)
- Bad (BCL2-associated agonist of cell death)
- Bcl2 (BCL2, apoptosis regulator)
- Cadm4 (cell adhesion molecule 4)
- Cd33 (CD33 molecule)
- Cdc27 (cell division cycle 27)
- Cdh1 (cadherin 1)
- Cdh2 (cadherin 2)
- Cdkn1b (cyclin-dependent kinase inhibitor 1B)
- Ceacam1 (CEA cell adhesion molecule 1)
- Ctnnd1 (catenin delta 1)
- Fcrl2 (Fc receptor-like 2)
- Fcrl6 (Fc receptor-like 6)
- Flt4 (Fms related receptor tyrosine kinase 4)
- Grb2 (growth factor receptor bound protein 2)
- Hsf4 (heat shock transcription factor 4)
- Ikbkb (inhibitor of nuclear factor kappa B kinase subunit beta)
- Iqgap1 (IQ motif containing GTPase activating protein 1)
- Jak3 (Janus kinase 3)
- Kcnn4 (potassium calcium-activated channel subfamily N member 4)
- Kif3a (kinesin family member 3a)
- Lck (LCK proto-oncogene, Src family tyrosine kinase)
- Lgals3 (galectin 3)
- Lilrb4 (leukocyte immunoglobulin like receptor B4)
- Map2k7 (mitogen activated protein kinase kinase 7)
- Map3k5 (mitogen-activated protein kinase kinase kinase 5)
- Mapk14 (mitogen activated protein kinase 14)
- Mapk8 (mitogen-activated protein kinase 8)
- Mark3 (microtubule affinity regulating kinase 3)
- Met (MET proto-oncogene, receptor tyrosine kinase)
- Mtmr9 (myotubularin related protein 9)
- Mvp (major vault protein)
- Nek2 (NIMA-related kinase 2)
- Nptxr (neuronal pentraxin receptor)
- Pdlim4 (PDZ and LIM domain 4)
- Pik3r1 (phosphoinositide-3-kinase regulatory subunit 1)
- Pik3r2 (phosphoinositide-3-kinase regulatory subunit 2)
- Ppp1r15a (protein phosphatase 1, regulatory subunit 15A)
- Ppp1r3g (protein phosphatase 1, regulatory subunit 3G)
- Pstpip1 (proline-serine-threonine phosphatase-interacting protein 1)
- Ptk2 (protein tyrosine kinase 2)
- Ptprt (protein tyrosine phosphatase, receptor type, T)
- Pxn (paxillin)
- Rack1 (receptor for activated C kinase 1)
- Rpa2 (replication protein A2)
- Skap1 (src kinase associated phosphoprotein 1)
- Snx3 (sorting nexin 3)
- Stat6 (signal transducer and activator of transcription 6)
- Styxl1 (serine/threonine/tyrosine interacting-like 1)
- Vcan (versican)
- Ywhae (tyrosine 3-monooxygenase/tryptophan 5-monooxygenase activation protein, epsilon)
- Ywhaz (tyrosine 3-monooxygenase/tryptophan 5-monooxygenase activation protein, zeta)

Genes annotated directly: enables, IBA; ISO (4):
- Cd22 (CD22 molecule)
- Clec12b (C-type lectin domain family 12, member B)
- Ctnnb1 (catenin beta 1)
- Jup (junction plakoglobin)

Further genes annotated to more specific terms (71):
- Adcy8 (adenylate cyclase 8)
- Adissp (adipose secreted signaling protein)
- Adrb2 (adrenoceptor beta 2)
- Akap11 (A-kinase anchoring protein 11)
- Akap5 (A-kinase anchoring protein 5)
- Akap6 (A-kinase anchoring protein 6)
- Akt1 (AKT serine/threonine kinase 1)
- Ankle2 (ankyrin repeat and LEM domain containing 2)
- Arpp19 (cAMP-regulated phosphoprotein 19)
- Atp2b4 (ATPase plasma membrane Ca2+ transporting 4)
- Bod1 (biorientation of chromosomes in cell division 1)
- Cabin1 (calcineurin binding protein 1)
- Cacna1b (calcium voltage-gated channel subunit alpha1 B)
- Cacna1c (calcium voltage-gated channel subunit alpha1 C)
- Cacng8 (calcium voltage-gated channel auxiliary subunit gamma 8)
- Cdc5l (cell division cycle 5-like)
- Cpd (carboxypeptidase D)
- Cttnbp2nl (CTTNBP2 N-terminal like)
- Dab2ip (DAB2 interacting protein)
- Dynlt4 (dynein light chain Tctex-type 4)
- Eif4ebp1 (eukaryotic translation initiation factor 4E binding protein 1)
- Ensa (endosulfine alpha)
- Fer (FER tyrosine kinase)
- Foxo1 (forkhead box O1)
- Gna12 (G protein subunit alpha 12)
- Grin3a (glutamate ionotropic receptor NMDA type subunit 3A)
- Hmgcr (3-hydroxy-3-methylglutaryl-CoA reductase)
- Igbp1 (immunoglobulin binding protein 1)
- Kcnq1 (potassium voltage-gated channel subfamily Q member 1)
- Lmna (lamin A/C)
- Mapt (microtubule-associated protein tau)
- Mfhas1 (multifunctional ROCO family signaling regulator 1)
- Nfatc1 (nuclear factor of activated T-cells 1)
- Pabir1 (PP2A Aalpha (PPP2R1A) and B55A (PPP2R2A) interacting phosphatase regulator 1)
- Pawr (pro-apoptotic WT1 regulator)
- Phactr1 (phosphatase and actin regulator 1)
- Phactr4 (phosphatase and actin regulator 4)
- Ppp1ca (protein phosphatase 1 catalytic subunit alpha)
- Ppp1r10 (protein phosphatase 1, regulatory subunit 10)
- Ppp1r11 (protein phosphatase 1, regulatory (inhibitor) subunit 11)
- Ppp1r15b (protein phosphatase 1, regulatory subunit 15B)
- Ppp1r3a (protein phosphatase 1, regulatory subunit 3A)
- Ppp1r3b (protein phosphatase 1, regulatory subunit 3B)
- Ppp1r3d (protein phosphatase 1, regulatory subunit 3D)
- Ppp1r3e (protein phosphatase 1, regulatory subunit 3E)
- Ppp1r9a (protein phosphatase 1, regulatory subunit 9A)
- Ppp1r9b (protein phosphatase 1, regulatory subunit 9B)
- Ppp2r2a (protein phosphatase 2, regulatory subunit B, alpha)
- Ppp3cb (protein phosphatase 3 catalytic subunit beta)
- Ptpa (protein phosphatase 2 phosphatase activator)
- Ptpn1 (protein tyrosine phosphatase, non-receptor type 1)
- Rcan1 (regulator of calcineurin 1)
- Rps6kb1 (ribosomal protein S6 kinase B1)
- Sh3rf2 (SH3 domain containing ring finger 2)
- Shc1 (SHC adaptor protein 1)
- Slc6a3 (solute carrier family 6 member 3)
- Slc9a1 (solute carrier family 9 member A1)
- Smg5 (SMG5 nonsense mediated mRNA decay factor)
- Smg7 (SMG7 nonsense mediated mRNA decay factor)
- Smtnl1 (smoothelin-like 1)
- Sod1 (superoxide dismutase 1)
- Sphk1 (sphingosine kinase 1)
- Stat1 (signal transducer and activator of transcription 1)
- Stat4 (signal transducer and activator of transcription 4)
- Stau1 (staufen double-stranded RNA binding protein 1)
- Strn (striatin)
- Strn3 (striatin 3)
- Strn4 (striatin 4)
- Tmem225 (transmembrane protein 225)
- Tp53 (tumor protein p53)
- Vim (vimentin)
